Organism: Escherichia coli K-12
Source: Gene Ontology annotations
Aspect: biological process
Evidence codes: IBA biological aspect of ancestor; IDA direct assay; IEA electronic annotation; IEP expression pattern; IMP mutant phenotype

Genes annotated directly (8):
- appA (periplasmic phosphoanhydride phosphatase/multiple inositol-polyphosphate phosphatase): acts upstream of or within, IDA PMID:6282821
- appY (DNA-binding transcriptional activator AppY): acts upstream of or within, IDA PMID:8626281; IDA PMID:9079897
- iraP (anti-adaptor protein IraP): acts upstream of or within, IMP PMID:16600914; IEP PMID:17640895
- phoR (sensor histidine kinase PhoR): acts upstream of or within, IEP PMID:2411941 | involved in, IBA
- phoU (negative regulator of the pho regulon): involved in, IEP PMID:18031348
- psiE (putative phosphate starvation-inducible protein PsiE): involved in, IEA
- waaH (UDP-glucuronate:LPS(HepIII) glycosyltransferase): acts upstream of or within, IEP PMID:23372159
- ytfK (stringent response modulator YtfK): acts upstream of or within, IEP PMID:31848343

GO term: cellular response to phosphate starvation
Any process that results in a change in state or activity of a cell (in terms of movement, secretion, enzyme production, gene expression, etc.) as a result of deprivation of phosphate.
Identifier: GO:0016036
Parent terms: is a cellular response to starvation
